Relations of Homo sapiens TMEM88 in curated interaction databases, through Pathway Commons

TMEM88 interacts with ATP5F1B (BioGRID) [PMID 33961781]; C2CD2L (IntAct) [PMID 32296183]; CCDC115 (BioGRID) [PMID 33961781]; CFAP107 (BioGRID) [PMID 33961781]; GLMN (BioGRID) [PMID 33961781]; GYPC (IntAct/BioGRID) [PMID 32296183]; MFF (IntAct/BioGRID) [PMID 32296183]; MICAL1 (BioGRID) [PMID 33961781]; MLYCD (BioGRID) [PMID 33961781]; NKG7 (IntAct/BioGRID) [PMID 32296183]; RTN4 (BioGRID) [PMID 33961781]; TIMM23 (IntAct/BioGRID) [PMID 32296183]; TMEM11 (IntAct/BioGRID) [PMID 32296183]; TMEM120A (IntAct) [PMID 32296183]; TMEM218 (IntAct/BioGRID) [PMID 32296183]; TMEM50B (IntAct/BioGRID) [PMID 32296183]; VRK2 (IntAct/BioGRID) [PMID 32296183]; ZDHHC22 (IntAct/BioGRID) [PMID 32296183].